# hereditary spherocytosis type 1

Organism: Rattus norvegicus
Source: Rat Genome Database disease ontology annotations
Evidence codes: ISO sequence orthology; ISS sequence or structural similarity

A hereditary spherocytosis that has material basis in an autosomal dominant mutation of the ANK1 gene on chromosome 8p11.21.

Genes annotated directly (4):
- Add2 (adducin 2): ISS from MouseDO
- Ank1 (ankyrin 1): ISO from CTD; ISO from OMIM; ISO from ClinVar PMID:11102985; 1 more
- Epb42 (erythrocyte membrane protein band 4.2): ISS from MouseDO
- Spta1 (spectrin, alpha, erythrocytic 1): ISS from MouseDO

Identifier: DOID:0110916
Synonyms: ANK1-RELATED CONDITION; ANK1-RELATED DISORDERS; hereditary spherocytosis 1; HS1; SPH; SPH1
Parent terms: is a autosomal dominant disease; is a autosomal recessive disease; is a hereditary spherocytosis
